microRNA set: positive regulation of astrocyte chemotaxis (GO:2000464)
Species: Mus musculus
Database: miEAA, GO Annotations indirect mature

microRNAs (2):
mmu-miR-3112-5p mmu-miR-376b-3p
